Organism: Mus musculus
Source: Mouse Genome Informatics, Mammalian Phenotype annotations of single-gene genotypes

Genes whose perturbation gives this phenotype (55):
- Grid2 (glutamate receptor, ionotropic, delta 2): Grid2<tm1Mim>/Grid2<tm1Mim> PMID:8742448
- Spta1 (spectrin alpha, erythrocytic 1): nmf4/nmf4
- tth: tth/tth; tth<2J>/tth<2J>
- co (cocked): co/co
- nur47: nur47/nur47
- Ndufs4 (NADH:ubiquinone oxidoreductase core subunit S4): Ndufs4<fky>/Ndufs4<fky> PMID:22535952
- Atp6v0a4 (ATPase, H+ transporting, lysosomal V0 subunit A4): Atp6v0a4<tm1.1Fekf>/Atp6v0a4<tm1.1Fekf> PMID:22872862
- Selp (selectin, platelet): Selp<tm1Bay>/Selp<tm1Bay> PMID:9329976
- Pcdh15 (protocadherin 15): Pcdh15<av-5J>/Pcdh15<av-5J>; Pcdh15<m4Btlr>/Pcdh15<m4Btlr>
- Nptn (neuroplastin): Nptn<pitch>/Nptn<pitch> PMID:26740663
- Neurod1 (neurogenic differentiation 1): Neurod1<tm1.1(Atoh7)Whk>/Neurod1<tm1.1(Atoh7)Whk> PMID:23293286
- Ap1g1 (adaptor protein complex AP-1, gamma 1 subunit): Ap1g1<fgt>/Ap1g1<fgt> PMID:27090238
- Ankfn1 (ankyrin-repeat and fibronectin type III domain containing 1): Ankfn1<nmf9>/Ankfn1<nmf9> PMID:26131556
- Cdh23 (cadherin related 23 (otocadherin)): Cdh23<v-8J>/Cdh23<v-8J>; Cdh23<v-10J>/Cdh23<v-10J>; Cdh23<v-bus>/Cdh23<v-bus> PMID:10452381
- Otop1 (otopetrin 1): Otop1<tlt>/Otop1<tlt>; Otop1<mlh>/Otop1<mlh> PMID:12651873; Otop1<tlt>/Otop1<tlt> PMID:9714575; 2 more
- Chd7 (chromodomain helicase DNA binding protein 7): Chd7<Trooper>/Chd7<+> PMID:29615807
- Cyba (cytochrome b-245, alpha polypeptide): Cyba<nmf333>/Cyba<nmf333> PMID:18292807
- S1pr2 (sphingosine-1-phosphate receptor 2): S1pr2<tm1Rlp>/S1pr2<tm1Rlp> PMID:17284444; S1pr2<tm1Ajml>/S1pr2<tm1Ajml> PMID:16945494
- thd: thd/thd
- Fgf3 (fibroblast growth factor 3): Fgf3<tm1Mrc>/Fgf3<tm1Mrc> PMID:8223243; Fgf3<tm1.1Sms>/Fgf3<tm1.1Sms> PMID:17855431
- nur21: nur21/nur21 PMID:12955145
- Tmie (transmembrane inner ear): Tmie<sr-2J>/Tmie<sr-2J>
- Foxi1 (forkhead box I1): Foxi1<tm1Sven>/Foxi1<tm1Sven> PMID:9843211
- baln: baln/baln
- Cachd1 (cache domain containing 1): Cachd1<tow>/Cachd1<tow> PMID:34388681; Cachd1<em1Kjn>/Cachd1<em1Kjn> PMID:34388681
- Ftl1 (ferritin light polypeptide 1): Ftl1<tm1.1Ruvi>/Ftl1<tm1.1Ruvi> PMID:25629408
- Bloc1s5 (biogenesis of lysosomal organelles complex-1, subunit 5, muted): Bloc1s5<mu>/Bloc1s5<mu>; Bloc1s5<mu-Btlr>/Bloc1s5<mu-Btlr>
- Bloc1s4 (biogenesis of lysosomal organelles complex-1, subunit 4, cappuccino): Bloc1s4<cno>/Bloc1s4<cno> PMID:11110696
- Otog (otogelin): Otog<tm1Prs>/Otog<tm1Prs> PMID:10655058; Otog<twt>/Otog<twt> PMID:11178734; Otog<twt-2J>/Otog<twt-2J>; 4 more
- Myo6 (myosin VI): Myo6<sv-3J>/Myo6<sv-3J>; Myo6<M1Btlr>/Myo6<M1Btlr> PMID:20923982
- Slc26a4 (solute carrier family 26, member 4): Slc26a4<tm1Egr>/Slc26a4<tm1Egr> PMID:11152663; Slc26a4<tm1Egr>/Slc26a4<tm1Egr> PMID:17200157; Slc26a4<pdsm>/Slc26a4<pdsm>; 1 more
- baln2: baln2/baln2
- Dst (dystonin): Dst<m2Btlr>/Dst<m2Btlr>
- Kcne1 (potassium voltage-gated channel, Isk-related subfamily, member 1): Kcne1<tm1Sfh>/Kcne1<tm1Sfh> PMID:8982171; Kcne1<2J>/Kcne1<2J>
- Dnajb9 (DnaJ heat shock protein family (Hsp40) member B9): Dnajb9<Gt(KST256)Byg>/Dnajb9<Gt(KST256)Byg> PMID:24336520
- Atp6v1b1 (ATPase, H+ transporting, lysosomal V1 subunit B1): Atp6v1b1<vtx>/Atp6v1b1<vtx> PMID:28934385
- nmf445: nmf445/nmf445
- Myo15a (myosin XVA): Myo15a<m1Btlr>/Myo15a<m1Btlr>; Myo15a<m2Btlr>/Myo15a<m2Btlr>
- Srrm4 (serine/arginine repetitive matrix 4): Srrm4<tm1b(EUCOMM)Wtsi>/Srrm4<tm1b(EUCOMM)Wtsi> PMID:25838543
- Sele (selectin, endothelial cell): Sele<tm1Alb>/Sele<tm1Alb> PMID:9329976
- Tbx1 (T-box 1): Tbx1<m1Anu>/? PMID:22219655
- nur57: nur57/nur57
- Nox3 (NADPH oxidase 3): Nox3<het>/Nox3<het>; Nox3<het>/Nox3<het> PMID:10491954; Nox3<het-3J>/Nox3<het-3J> PMID:15014044; 5 more
- Tbx10 (T-box 10): Tbx10<Dc>/Tbx10<+> PMID:5297683
- Bloc1s6 (biogenesis of lysosomal organelles complex-1, subunit 6, pallidin): Bloc1s6<pa>/Bloc1s6<pa> PMID:5559839
- Noxo1 (NADPH oxidase organizer 1): Noxo1<hslt>/Noxo1<hslt> PMID:16431374
- Lhfpl5 (lipoma HMGIC fusion partner-like 5): Lhfpl5<hscy-2J>/Lhfpl5<hscy-2J>
- eqlb: eqlb/eqlb PMID:16972005
- Bdnf (brain derived neurotrophic factor): Bdnf<tm1Jae>/Bdnf<tm1Jae> PMID:8139657
- Hmx2 (H6 homeobox 2): Hmx2<tm1Tlu>/Hmx2<tm1Tlu> PMID:11748138
- Myo7a (myosin VIIA): Myo7a<sh1-7J>/Myo7a<sh1-7J>; Myo7a<sh1-11J>/Myo7a<sh1-11J>; Myo7a<tm1b(EUCOMM)Wtsi>/Myo7a<tm1b(EUCOMM)Wtsi> PMID:31824252
- Atg4b (autophagy related 4B, cysteine peptidase): Atg4b<Gt(A029E06)Wrst>/Atg4b<Gt(A029E06)Wrst> PMID:20577052
- Ap3d1 (adaptor-related protein complex 3, delta 1 subunit): Ap3d1<mh>/Ap3d1<mh> PMID:4448900; Ap3d1<mh-4J>/Ap3d1<mh-4J>
- Slc12a2 (solute carrier family 12, member 2): Slc12a2<tm1Ges>/Slc12a2<tm1Ges> PMID:10480906
- Gfi1 (growth factor independent 1 transcription repressor): Gfi1<tm1Sho>/Gfi1<tm1Sho> PMID:12441305

Phenotype: head tilt
condition in which the portion of the body containing the brain and organs of sight, hearing, taste, and smell lists to the side
Identifier: MP:0005191
Parent terms: is a abnormal head movements
